# hearing loss, X-linked 6

Organism: Homo sapiens
Source: GenCC gene-disease validity submissions

Genes (1):
- COL4A6 (collagen type IV alpha 6 chain): limited (x-linked, Ambry Genetics); limited (x-linked, ClinGen) PMID:23714752; strong (x-linked, Labcorp Genetics (formerly Invitae)) PMID:140975 PMID:23714752

Identifier: MONDO:0010484
